# mitochondrial DNA replication

Organism: Mus musculus
Source: Gene Ontology annotations
Aspect: biological process
Evidence codes: IBA biological aspect of ancestor; IEA electronic annotation; IMP mutant phenotype; ISO sequence orthology; ISS sequence or structural similarity

The process in which new strands of DNA are synthesized in the mitochondrion.

Genes annotated directly (12):
- Dna2 (DNA replication helicase/nuclease 2): involved in, ISS; IEA; ISO
- Dnaja3 (DnaJ heat shock protein family (Hsp40) member A3): acts upstream of or within, IMP PMID:16327803
- Mgme1 (mitochondrial genome maintenance exonuclease 1): involved in, IBA; IEA; ISO
- Polg (polymerase (DNA directed), gamma): acts upstream of or within, IMP (occurs in embryo) PMID:15888483 | involved in, IMP PMID:26095671; IEA; IBA; ISO
- Polg2 (polymerase (DNA directed), gamma 2, accessory subunit): acts upstream of or within, IMP (has input mt-Co1) PMID:23197651 | involved in, IBA; IEA; ISO
- Primpol (primase and polymerase (DNA-directed)): involved in, IMP PMID:24207056; ISS; IBA; IEA; 1 more
- Rnaseh1 (ribonuclease H1): acts upstream of or within, IMP PMID:12667461 | involved in, IBA
- Rrm1 (ribonucleotide reductase M1): involved in, IMP PMID:17486094; IEA; ISO
- Rrm2b (ribonucleotide reductase M2 B (TP53 inducible)): acts upstream of or within, IMP PMID:17486094 | involved in, IMP PMID:17486094; IEA; ISO
- Ssbp1 (single-stranded DNA binding protein 1): involved in, ISO
- Tk2 (thymidine kinase 2, mitochondrial): acts upstream of or within, IMP PMID:18434326
- Twnk (twinkle mtDNA helicase): involved in, IMP PMID:18971204; IBA; IEA; ISO

Complexes and other annotated entities (1):
- Ribonucleoside-diphosphate reductase RR1 complex, RRM2B variant: involved in, IMP PMID:17486094

Identifier: GO:0006264
Synonyms: mtDNA replication; replication of mitochondrial DNA
Parent terms: is a DNA-templated DNA replication; is a mitochondrial DNA metabolic process
